Organism: Homo sapiens
Source: DoRothEA, low-confidence levels D and E
Confidence scale: A (highest, curated) to E (lowest, predicted from motifs or co-expression)

Confidence E, positive mode of regulation (168):
STAT5A, CDR2L, GLIS2, SYTL4, DLC1, NLGN2, MOB3C, ST6GALNAC3, DOCK6, COL5A3, FHOD1, STX2, TRIB2, KIAA1549, MGAT3, NOVA2, PKIG, AP2A2, PLIN4, RAB8B, B4GALNT1, KIF7, COL4A1, COLGALT1, TFE3,
ZNF518B, TSHZ3, TBC1D16, ACVRL1, SIRPA, FAM241A, IMPDH1, SNN, KCNK3, TBC1D9, WDR86, DTX1, SPRY4, GFPT2, GABRR2, CDC42EP2, ARHGEF15, LOXL3, PDE8A, DZIP1, AXL, ARHGEF17, STX1A, NOL4L, LZTR1,
TASP1, FAM234B, SLC29A1, DCBLD1, GALNT10, PDE2A, ELF4, ADCY3, PKDCC, ANO2, SHANK3, P3H1, ARHGEF2, RASA3, CDK9, RAB3C, LPCAT1, LASP1, DBN1, CHST15, TNFRSF10D, MRAS, SFMBT2, FABP4, SLC36A1,
DENND5B, SYDE1, MCRIP1, PEAR1, C1orf216, TBC1D24, ETS1, PDE1B, TTL, ZNF275, SH2B3, FAM50A, AKT3, GJA4, FGFR1, GRK5, TEAD2, LINC02693, AMPH, TCF15, PKN1, AGPAT4, EHBP1L1, ZCCHC24, TMEM184B,
DENND5A, RASGRF2, STAT5B, UBE2G2, GDF11, MAN2A2, CSGALNACT2, STARD3NL, TAOK2, PEX7, USP22, ATP8B2, NCKAP5L, GPR162, STK10, CORO2B, RFLNB, SLFN11, CEACAM1, NOTCH4, ZNF746, FADS3, ZBTB46, IQSEC3, BTNL9,
PARVB, RIPOR1, PARVA, PLOD3, SERPINH1, SPACA6, STARD8, DOK1, FAM219A, NMNAT2, CCDC149, ABL1, GPR161, NR2F1, SYT11, COLEC11, LRP3, NRP1, ATP6V1C1, GYPC, GJC1, WWC3, ADGRL1, F8, MLLT1,
S1PR2, PGPEP1, COL4A2, SPAAR, SHC3, GDI1, TRAM2, RARA, TMEM132A, PXDN, FABP5, CACNA1G, NRXN2, PDE4A, RNF24, CCDC184, GNA12, FZD4

Transcription factor: ZFP92 (ZFP92 zinc finger protein)
